Organism: Homo sapiens
Source: Enrichr library huMAP
Set type: proteins that physically interact with the named protein or belong to its complex
Resource: http://proteincomplexes.org/

Genes (19):
- SUMO1 (small ubiquitin like modifier 1)
- NUP214 (nucleoporin 214)
- GLE1 (GLE1 RNA export mediator)
- NUP160 (nucleoporin 160)
- NUP85 (nucleoporin 85)
- TMEM214 (transmembrane protein 214)
- NUP35 (nucleoporin 35)
- RGPD8 (RANBP2 like and GRIP domain containing 8)
- NUP43 (nucleoporin 43)
- NUP88 (nucleoporin 88)
- NUP107 (nucleoporin 107)
- TMEM209 (transmembrane protein 209)
- NUP205 (nucleoporin 205)
- NUP210 (nucleoporin 210)
- NDC1 (NDC1 transmembrane nucleoporin)
- AAAS (aladin WD repeat nucleoporin)
- NUP93 (nucleoporin 93)
- NXF1 (nuclear RNA export factor 1)
- RANBP2 (RAN binding protein 2)

Gene list: NUP155
